nucleotide transport
Homo sapiens, Harmonizome dataset GO Biological Process Annotations 2025

The directed movement of a nucleotide, any compound consisting of a nucleoside that is esterified with (ortho)phosphate, into, out of or within a cell. (Gene Ontology, GO_0006862)

Link: http://amigo.geneontology.org/amigo/term/GO:0006862
Set type: biological process
Association: gene-biological process associations from curated gene annotations
Measurement: association by literature curation

Genes (7):
- SLC25A19 (solute carrier family 25 member 19)
- SLC25A33 (solute carrier family 25 member 33)
- EPG5 (ectopic P-granules 5 autophagy tethering factor)
- ABCC1 (ATP binding cassette subfamily C member 1 (ABCC1 blood group))
- ABCC5 (ATP binding cassette subfamily C member 5)
- ABCC11 (ATP binding cassette subfamily C member 11)
- SLC25A36 (solute carrier family 25 member 36)
